# GATA2 (GATA binding protein 2)

Organism: Homo sapiens
Source: ChIP-Atlas target genes
Method: ChIP-seq peaks within 1 kb of the transcription start site, averaged over public experiments; at most 1,000 genes are listed

Genes ranked by mean peak score (1000):
NAA38, CYB5D1, STK40, MTRNR2L2, SLC45A4, LYL1, MTRNR2L8, RGPD8, RGPD5, PIK3CA, RGPD6, ZNF669, DDX41, CRIP1, GPR137, NEMF, RBM27, PSAP, SMARCA5, SPINK4, ZG16B, FAM32A, RFESD, MARCHF2, ICAM2,
SDE2, ITSN1, CRYZL1, ATG4C, HINT1, HHEX, NSUN6, LNPK, EXOG, ATP6V0E1, WDR74, ORAI3, KLC2, MYORG, C3orf86P, GP1BB, SYNRG, PPIL3, NIF3L1, MBOAT7, KMT5C, ANPEP, DNAJB2, CACNB2, ELOVL5,
PTGR2, TAL1, BNIP3L, TMBIM1, CPOX, POLR3B, CHD3, LATS1, RNF220, SGK1, NFE2, TSLIG1, RBBP4, HERC1, INO80, CLPB, ACOT7, AGO2, PALS1, SMG7, ATF6, LRIG2, ELMOD2, SRP72, MBNL1,
RGPD2, RGPD1, PI16, HK1, HTR5A, C21orf58, MTRFR, S100Z, COLEC12, PEX7, HMG20B, FZR1, GCSAML, TMEM64, IQCH, AAGAB, CMPK2, IL13, H4C3, BTG2, TLE3, SEMA5B, PRR5, PIKFYVE, C8orf76,
TBX3, ADCK1, SCAF11, PSMC4, GPRC5A, ASIC4, DSE, IL1R1, TSPYL4, HMBS, TUT1, TSPEAR, NEK1, RANBP2, SCFD2, FAM124B, ZNF451, SLC14A1, SLFN14, ZNF670, EBP, SLC39A3, MOB1B, ADAR, RIPOR3,
NUDT3, DCTN1, SHPRH, ZNF737, H4C4, HEMGN, CPXM1, PDCL3, PPP1R16B, RBM45, MAST4, FKBP8, B3GNT8, BRAP, ACAD10, DHCR24, MTRF1L, SSUH2, ST6GAL1, PIK3R1, HSP90AA1, WDR20, YLPM1, PPOX, BTNL10P,
GYPB, BSG, RFX1, SMARCA2, IGIP, HDAC6, ZNF44, NXPE3, ABCC5, ARHGDIB, CRKL, RESF1, ITGA2B, GYPE, MAN2A2, HNRNPL, TNFRSF19, UNC13D, TFR2, SPI1, SACK1A, SLC1A5, SYF2, METTL13, EPS8,
NOS3, CALM2, GSTA4, MAPK10, TRAF3IP2, GALNT12, ZNF292, CYP3A43, PRSS23, TNFAIP8, ATP2C1, KIAA1586, IVNS1ABP, MPP4, VILL, USP9X, ENG, ZNF736, CMIP, TIGAR, CALR, ZFPM1, PAFAH2, RHBDD2, TRIQK,
DERA, HSD3B1, KDM1A, SHANK3, RRBP1, GYPA, TMCC2, VPS37A, CNOT7, DEDD2, GPN2, NRL, HLTF, PGC, ZNF526, GATA6, ZSCAN31, GHRL, DRC4, PLAAT5, BTRC, TTC13, SH2B3, HSF1, ERMAP,
ZNG1E, SPN, INSIG1, LIMA1, TMPRSS11F, TBX19, NBN, STK39, PCK2, ALDH4A1, IFT43, PCIF1, MTRNR2L9, CNKSR3, RUNX1T1, ART4, RTL10, GNB1L, MVB12A, ATG4D, DAB2, AMPD3, NT5C2, P2RX1, CYB561,
C5orf24, PDCD1LG2, CYTH1, SDF2L1, G3BP2, CLCN3, ETFDH, C4orf46, HNMT, NUDT9, GTF2IRD2B, KLHDC7B, CBFA2T3, FAM20B, GET4, NCKIPSD, IL33R, NR2F2, FOXO3, PPP1R15A, ECSIT, ETFA, CD59, SYTL2, SDCBP,
STON2, RUMY1, STX18, ZNG1C, TNPO2, BLVRB, H2AC15, HMGB2, TMEM106B, CHPT1, EFCAB14, ERVFRD-1, STC1, STAT6, PCGF1, GRWD1, STOM, GP6, RPL10A, KRT8, SMAD7, INSL6, ODAD1, CRHR1, UTP3,
AQP10, NAF1, EXPH5, TMEM9, RHEX, UTP25, AP3S1, CAT, VWA5A, CDKL1, PICALM, LSMEM1, DHRS7B, DBR1, FTH1, CFLAR, CCRL2, ANKRD28, TIMM10, USP15, FTCDNL1, TCP11L2, SPHK2, TP53BP1, NSFL1C,
SLC25A37, PRXL2B, ZNF48, OR52A1, UROD, SEPTIN9, AMOTL1, CYP27B1, IER5, ACTR1B, HSD17B4, IQGAP2, CSGALNACT1, KLHL6, GDPGP1, CIB1, GPR146, RAPGEF2, ZNF419, CYP4F8, CBLL1, EIF2AK3, ZNF253, PACSIN2, BST2,
PEX3, ACOT11, B3GNT2, FYN, ELMO1, H4C8, EPB42, FFAR2, CDKN2B, TNPO1, NR3C1, CHCHD2, COMMD1, SAMSN1, SNX3, DBI, C2orf76, PPFIBP2, PSMA1, ZC3H8, CASS4, ZNG1F, BOP1, ACSL1, PKM,
DCTN6, PDGFB, LETM2, ZDHHC6, VTI1A, NEDD4L, DLC1, MRTFA, TMPPE, GLB1, ZBED5, ADAT2, MYL12A, PRCC, CSTF1, AURKA, HPD, GARS1, DMTN, AGAP3, SLC36A1, CCDC91, CD8A, LAMP1, SLC35D1,
PLEKHA6, UBASH3A, EFNA3, NTNG2, NFX1, SNAI2, PSMD9, ZNF823, MME, TMEM161A, MYBPHL, UBXN10, PLA2G2C, HMCN1, LRRC36, OBSL1, INHA, RIGI, ZNF165, PSTK, RAB20, ARL6IP1, CXCL2, RASGRP4, MAP1LC3B2,
VAMP4, ZNF799, PTPRG, TRIM37, FDFT1, PNMT, OSM, PRPF38B, LIMS1, METTL23, JMJD6, FGD4, CACNA2D4, RPTOR, HOGA1, PRRC1, ST3GAL6, GTF2IRD2, OSGEP, APEX1, SLC60A2, DEDD, FBXO11, NPAS4, TMTC3,
CEP290, YWHAH-AS1, ZNF141, GSTO1, LNPEP, CHN2, MNMIP1, GRAP2, ITGBL1, ELF1, BAZ1A, SNRPD2, QPCTL, MEF2C, SAYSD1, TMCC1, NFATC2IP, FIS1, PROCR, HPN, PITHD1, RARB, WASHC2C, DIO2, ZNF566,
TIPE1, PCCB, ZBTB18, CHIC2, CAB39, TFF1, NPAT, ATM, WIPF1, ITM2A, AHCYL1, ALAS1, ZNF322, UBFD1, EARS2, SGPL1, SEC22C, GSE1, TMEM87B, SMG6, KEL, NR1H3, TGFB2, ATP2A3, LST1,
CPQ, ZNF26, ZNG1B, MXI1, RAB8A, KLF1, SS18L2, PRPSAP1, ACP2, COQ5, SRI, EIF4E, RPL18, ERAP2, GBP2, CSRNP3, HYOU1, PPP1R12B, ST8SIA1, MTOR, LOC100287896, LIPT2, ZNF443, RHBG, HDHD2,
SLC25A26, SALL4, SLC39A4, TMEM131L, DOP1B, STMP1, DNPEP, CPVL, PSMD3, HILPDA, CAPN14, MYLK4, CYB5R4, ATXN7, CYRIB, SPECC1, PHF6, HBD, GLRX2, CACYBP, ANKRD17, CEP85L, TEAD4, PCYOX1, AP1M1,
MRPL34, ZBTB7C, STAB1, CHRNA5, CCDC174, DCAF7, LRP12, ARHGAP11A-SCG5, ARHGAP11A, BTBD10, DRC8, MTRNR2L10, TIMM22, P2RX6, AHCY, STAT1, H2BC15, SAMD4A, SP5, PIGV, DSTN, C2orf66, PTPRM, NFKBIZ, DHRS7,
STAU2, CXXC5, CTSH, ARHGAP12, QPRT, RMDN2, QPCT, SPCS3, ETFB, USP53, GRK6, RPS6KA2, DAPK2, USP6NL, RHCE, SPDYC, IL2RB, DAAM1, TSPAN18, DNAJC1, USF1, CAPN1, DEFB136, LBR, COX7C,
INTS7, DTL, BAIAP2, TRAF4, POLR2G, GIMD1, KRAS, SSH1, PKIB, MAPRE2, AQP8, C7orf25, ABT1, ZC3H15, ZNF565, ZNF146, COX16, TNIP3, CTDSP1, SIRT4, VPS13C, PPA1, BCL7C, PABPC4L, PRG2,
ANK1, ABLIM2, COG6, LMNA, PSPC1, THRAP3, PLCB2, MAK16, IQSEC3, TMEM229B, ADAMTS3, METAP1, SEC14L1, SPRY4, EFNA4, TOGARAM1, KLHL28, MST1, ANKRD1, RHBDD1, H4C5, FDPS, SEC14L4, PFDN1, CD9,
ZNF414, PLAGL1, TASP1, NBEAL2, EIF4ENIF1, EDN1, CIMIP6, ZC3H14, CD244, SFRP5, IL9R, HEPH, CD2BP2, DDOST, DNAH5, DGAT1, TASOR, PRKACB, SLC41A2, SC5D, WASHC2A, DARS2, CENPL, DNAJC18, SRD5A3,
REPS1, RAB11A, SYNPO, PLA2G6, RABEP2, ERG, PPCDC, H2AZ2, CCT5, ATPSCKMT, TENT5C, PGK1, NCOA1, RASSF1, LARP4, ZSCAN30, NDUFS2, LCMT2, MAPDA, CPA3, ABCF3, MAPKAPK3, SLC38A8, MAPKAPK5, SEPSECS,
SLC30A6, DBT, F2RL3, SMYD3, ZNG1A, CLDND1, PPAN-P2RY11, PPAN, MYO18A, DEFB132, RHOT1, CYP51A1, RASGRP3, MT2A, MDM4, ARHGEF3, USP22, SKIC3, YJU2, MGP, RSRP1, FOXP1, ARRB1, PTMS, RPAP1,
DDX18, LOC388282, KRTAP3-1, CHPF2, ISG20, ANG, ADARB1, NCOA7, CLDN14, REST, AMFR, RPS6, UIMC1, RBM8A, CTCF, FAM222B, MRPL55, SPNS3, SIGLEC8, NDUFC2-KCTD14, NDUFC2, MLC1, MAPK14, UQCC4, GATA1,
USP31, DENR, CISH, TREML2, DR1, ALG10, SLC71A1, VAPA, ARHGEF6, POLA2, TMIGD3, ADORA3, WDPCP, MDH1, ILF2, AP2A2, MITF, P2RY6, IFRD1, AMDHD2, ALDH3B2, PKHD1L1, NCOA4, XTBD1, CREB3L3,
FADD, RPS19, BRD2, CDK12, RPRD2, ICAM4, TRIM22, RAB44, KCTD3, PISD, TMEM248, EN1, CAPRIN2, C2CD5, NFKBIB, NHLRC4, RBIS, COX7A2L, ZC3H13, NAALAD2, GP9, NUDT17, SORBS2, ANXA3, ZNF521,
ZBTB38, CFAP90, ACAD9, VTN, MCOLN1, CCDC150, SCHIP1, MTMR4, RGS3, NDFIP1, NBPF12, HEXIM1, CA1, WRN, PCMT1, IFI16, ADK, BCL2L13, POLM, XPO1, MS4A3, FHL2, MID1, RNF182, B2M,
DHRS9, CCM2, SZRD1, SLX1B, SLX1A, BOLA2B, BOLA2, IGFL4, KCNMB3, INSC, GFRA3, PABIR3, PCDH17, SOX5, MRM1, SDF4, ELOVL1, B3GALT6, MYO1C, RILP, SLC8A1, AHSA1, KIF1B, KMT2A, SCPEP1,
ZNF45, LDLRAD4, LRRFIP2, ZNF582, SMAD5, XKR7, TCF4, PHACTR1, SRSF11, PSMC6, PAGR1, CTXN3, VIPAS39, RNF145, RHD, AP5Z1, PPARD, RFT1, ZNF202, AASS, HPS6, SLX4IP, TNFAIP3, CASP10, AP3M1,
RAB3IL1, TMEM101, FAM107B, HAO1, TMEM51, TAS2R13, C1QTNF7, ARHGAP27, RBM15, GNB5, DGKD, ALOXE3, ZBED8, HIF1A, EPB41L1, CD2AP, CLIP2, NFE2L2, ZC3H12D, CHM, CDK5RAP2, ANXA4, HBS1L, CCDC90B, HAX1,
ARCN1, ARAP3, TMEM106C, PLTP, TM9SF4, SRSF1, CD63, HAUS6, SLC25A45, ARL4A, HEATR4, RCN1, GOSR1, LGALS12, COPE, LSM6, SASH1, NBPF11, RAB37, TMX4, SIGLECL1, TFB2M, MAP3K4, ADD3, PAMR1,
AAK1, KMT5A, JARID2, EVI5L, ATP5IF1, RHOBTB1, SOCS2, CNST, SIN3B, DDX49, TSLIG3A, SLC39A8, DLG2, DDX17, PPT1, UBE2Q1, EXOSC2, COXFA4, HEXA, AKAP5, BOLA2-SMG1P6, HEPACAM2, CLU, CCNL1, RASSF4,
LMO7, TXNIP, DNAJB8, RGS18, KLRG1, H4C11, SPIC, CNOT11, TBC1D17, AKT1S1, RNPEP, GEMIN8, INKA2, DDX20, CREBL2, ST7, TRPS1, ANXA9, GNAQ, SPTB, RPS6KA1, ABCA12, RPL12, LRSAM1, NEK2,
DHX9, HSPH1, TUBE1, FAM229B, RRM1, UBXN11, THOC1, RASA3, TNFSF12-TNFSF13, TNFSF12, SPAG4, ASXL2, GLIPR1L1, SH2D2A, EIF2S2, APPL2, FNDC3A, TFDP2, CXCL13, PPP2R3A, CREG1, ITGAV, CREM, ZNF81, SPMIP8
